# Microglial cells, Eye

Organism: Homo sapiens
Source: ScType database
Tissue: Eye

Expressed markers (27):
ADORA3 SIGLEC8 BIN1 ADRB2 ISYNA1 RHOB SPRY1 TMEM119 NOS2 SALL1 P2RY12 CX3CR1 NAV3 KLF2 TAL1 CD40 CCL4 BHLHE41 CD68 TNF AIF1 PTPRC ADGRE1 C1QA SLC1A3
CX3CL1 ITGAM
